SALL4 (spalt like transcription factor 4)
Homo sapiens, ChEA3 tissue library, colon

Content: genes co-expressed with the factor in samples of this tissue

Co-expressed genes (300):
TLCD3B, SCN3B, PGBD5, LIN28B, SLC4A8, SLC26A9, GRIA1, FRMPD3, ATP1B2, PRTG, SLC29A4, TMEM132B, GRID2, DRAXIN, B3GAT1, RGMA, FABP7, GREB1, SOX11, TPH2, NELL1, USP32P1, APELA, DNAJC18, TP63,
PCDHGB6, BMPR1B, ARHGAP28, PHACTR3, FAM181B, DYNAP, TYRO3, CXXC4, RND2, RGR, ZNF660, NCAPD2P1, RP11-483G21.3, SNTN, PRDM7, SRGAP3, ERBB4, SVOP, SEZ6L, DCC, LGSN, ABCA17P, CA14, SPTLC3, ZNF530,
SLC2A14, HYDIN, PMCHL2, PLEKHA5, PLEKHG4B, SLITRK5, CYP46A1, PLEKHD1, VRTN, AMY1A, CEP41, CCDC38, TEKT2, CCDC144A, TNFRSF9, SLC1A2, WDR17, ROBO2, FAM74A4, GSTT4, STK31, ZPBP2, NTRK3, ZNF829, FGF13,
GRM1, FBXW12, RPSAP21, NBEAP1, ZFP42, KRTAP5-7, SUCLG2P4, PCYT1B, FAM186A, ZNHIT3, FAM221B, ARID3A, CLCN3P1, OR9K1P, CTD-2554C21.2, ACSBG1, EFNB3, AC008132.13, SYCP1, C1orf87, RP11-304C16.3, DMC1, LAMB4, HYAL4, RPS4XP5,
FAM227A, PRMT8, RGSL1, CACNG8, RP11-169L17.3, NANOGP1, CFAP69, CFAP221, SRCIN1, SNX31, BSND, RP11-266L9.1, RHD, AKR1B15, BPIFA4P, C10orf67, NPAP1, RP1, ZNF738, UNC13C, TRIM71, PLA2G4D, OR11A1, RORB, BP-21201H5.1,
GDF5-AS1, KIAA2012, POU6F2, RP11-428G5.7, TMPRSS11B, AS3MT, CFAP92, EFCAB10, BEND2, WHAMMP3, SCD5, CYB5R5, STAC2, PRAMEF14, ARK2C, AP006285.1, AP006285.2, KIAA1210, LLNLF-187D8.1, CDH18, IQCF3, RP11-77H9.1, ANKRD45, ATCAY, GRM6,
ACTG1P9, RP13-130D24.1, AL022344.2, ZIK1P1, TRAPPC3L, AACS, POTEG, SLC30A8, KIF6, CHRM5, CECR2, SCRG1, PLA2G2C, CFAP74, WHAMMP2, TCTN1, TCTN2, AC027612.3, DNAH3, OR4K2, RP5-1000K24.2, CFAP251, TEX35, PLEKHA1, RFX4,
CD200R1L, KLB, TNR, CYP1A2, PABPC1P11, C1orf141, SRSF12, ARMS2, CACNA1A, MYCBPAP, RCN2, RPL3L, PDILT, ERVW-1, P3H1, SPMIP11, PSG6, SLC16A10, MAGI2, TAFA4, FBXO15, TMEM213, NXNL2, SLC36A2, ACADSB,
ADAM32, RP11-139G7.1, WNK3, PAK3, AP002962.1, CFL1P1, LINC02210, CYP4F8, PXMP4, TTC7B, EIF3EP2, RP11-350D17.3, ZNF529, CNTNAP2, A2ML1, ARL10, MAPK8IP2, ELAVL4, RP11-488L18.1, ALDH7A1, TBC1D7, FAM81B, SDAD1P3, CCDC30, RP11-203I2.2,
OR52A5, HTN1, KIR3DX1, PDE11A, OR13C2, CXXC1P1, AC145141.1, JAKMIP2, AC009313.2, GALR1, ZNF382, CEP126, HADHAP1, SSTR2, CACNB4, MTND4P11, RP11-448N11.2, TRIM64B, MYO16, ASPA, SLC19A4P, SERPINB10, UBE3AP2, GBP6, NDE1P2,
LRRC55, RP11-678L1.1, PRAMEF10, INTU, PNMA8A, SULT1C5P, TECRL, DYDC2, CCDC122, GAD2, AC011242.5, POTEH, CEP89, ADAM3B, OR7D2, ZC3H11D, XKR5, UPB1, PRAMEF35P, SLC6A11, NLRP5, ZP2, SPATA6L, NRIP3, PNPLA1,
PAAF1, RP11-481N16.1, ANKRD20A3P, CEACAM22P, SRD5A1, ZNF285, RP11-185O21.1, ZNF559, SLC7A14, VN2R3P, SLC1A6, PKD1L2, TPTE2P2, RIPPLY3, AC073135.3, CA6, KCNMB3, CREG2, SCART1, GPR137C, EFCAB12, CYP4Z1, OPRM1, ZNF471, UNC80
